Organism: Arabidopsis thaliana
Source: Gene Ontology annotations
Aspect: cellular component
Evidence codes: IBA biological aspect of ancestor

Genes annotated directly (1):
- AT4G30825 (Tetratricopeptide repeat (TPR)-like superfamily protein): part of, IBA

GO term: CAK-ERCC2 complex
A protein complex formed by the association of the cyclin-dependent protein kinase activating kinase (CAK) holoenzyme complex with ERCC2.
Identifier: GO:0070516
Synonyms: cyclin-dependent protein kinase activating kinase holoenzyme-ERCC2 complex
Parent terms: is a nuclear protein-containing complex
